Organism: Xenopus tropicalis
Source: Alliance of Genome Resources disease annotations
Evidence codes: IEA electronic annotation

Associated genes (1):
- shmt2 (serine hydroxymethyltransferase 2 (mitochondrial)): implicated via orthology, IEA based on SHMT2 (Hsa)

Disease: neurodevelopmental disorder with cardiomyopathy, spasticity, and brain abnormalities
An mitochondrial metabolism disease characterized by global neurodevelopmental delay, severely impaired intellectual development, poor overall growth, spasticity of the lower limbs resulting in gait difficulties, and progressive hypertrophic cardiomyopathy or cardiac developmental anomalies that has material basis in homozygous or compound heterozygous mutation in the SHMT2 gene on chromosome 12q13.3.
Identifier: DOID:0070543
Synonyms: NEDCASB; SHMT2-RELATED CONDITION
Parent terms: is a cardiomyopathy; is a autosomal recessive disease; is a mitochondrial metabolism disease; is a Neurodevelopmental Disorders; is a Muscle Spasticity; is a amino acid metabolic disorder
